microRNA set: CUAUAUA
Species: Rattus norvegicus
Database: miEAA, miRBase Seed family mature

microRNAs (1):
- rno-miR-190a-3p
